Disease: urinary system disease
Species: Danio rerio
Database: Alliance of Genome Resources disease annotations
Description: A disease of anatomical entity that is located in kidney, ureter, bladder and urethra.
Identifier: DOID:18
Synonyms: ABNORMALITY OF THE URINARY SYSTEM; non-neoplastic urinary tract disease; urinary system disorder; urinary tract disease; urological disease; urological diseases
Parent terms: is a Urogenital Diseases
Child terms with annotated genes: urofacial syndrome (2); urolithiasis (57); urinary tract infection (17); congenital anomalies of kidney and urinary tract syndrome with or without hearing loss, abnormal ears, or developmental delay (3); ureteral disease (89); bladder disease (353); urinary system cancer (491); urinary tract obstruction (81); kidney disease (1425); urinary system benign neoplasm (3); urethral disease (23); Urination Disorders (289)
Further genes annotated only to more specific terms: 1555
Evidence codes: IEA electronic annotation

Associated genes (38):
- oxt (oxytocin): implicated via orthology, IEA based on Avp (Rno)
- bmp4 (bone morphogenetic protein 4): implicated via orthology, IEA based on Bmp4 (Mmu)
- ugt1a7 (UDP glucuronosyltransferase 1 family, polypeptide A7): implicated via orthology, IEA based on Ugt1a1 (Rno)
- mbpa (myelin basic protein a): marker via orthology, IEA based on MBP (Hsa)
- c3a.2 (complement C3a, tandem duplicate 2): marker via orthology, IEA based on C3 (Hsa)
- c3a.1 (complement C3a, tandem duplicate 1): marker via orthology, IEA based on C3 (Hsa)
- col4a5 (collagen type IV alpha 5 chain): implicated via orthology, IEA based on Col4a5 (Rno)
- c3b.2 (complement C3b, tandem duplicate 2): marker via orthology, IEA based on C3 (Hsa)
- c3b.1 (complement C3b, tandem duplicate 1): marker via orthology, IEA based on C3 (Hsa)
- mapk1 (mitogen-activated protein kinase 1): marker via orthology, IEA based on Mapk1 (Rno)
- fosaa (Fos proto-oncogene, AP-1 transcription factor subunit a): implicated via orthology, IEA based on Fos (Rno)
- htr2ab (5-hydroxytryptamine receptor 2Ab): implicated via orthology, IEA based on HTR2A (Hsa), Htr2a (Rno)
- adra1ab (adrenoceptor alpha 1Ab): implicated via orthology, IEA based on Adra1a (Rno)
- mbpb (myelin basic protein b): marker via orthology, IEA based on MBP (Hsa)
- vim (vimentin): implicated via orthology, IEA based on Vim (Rno)
- c3a.3 (complement C3a, tandem duplicate 3): marker via orthology, IEA based on C3 (Hsa)
- ugt1b3 (UDP glucuronosyltransferase 1 family, polypeptide B3): implicated via orthology, IEA based on Ugt1a1 (Rno)
- c3a.4 (complement C3a, tandem duplicate 4): marker via orthology, IEA based on C3 (Hsa)
- lzts2a (leucine zipper, putative tumor suppressor 2a): implicated via orthology, IEA based on Lzts2 (Mmu)
- htr2aa (5-hydroxytryptamine receptor 2Aa): implicated via orthology, IEA based on HTR2A (Hsa), Htr2a (Rno)
- col4a3 (collagen, type IV, alpha 3): implicated via orthology, IEA based on COL4A3 (Hsa)
- ugt1b2 (UDP glucuronosyltransferase 1 family, polypeptide B2): implicated via orthology, IEA based on Ugt1a1 (Rno)
- viml (vimentin like): implicated via orthology, IEA based on Vim (Rno)
- fosab (Fos proto-oncogene, AP-1 transcription factor subunit b): implicated via orthology, IEA based on Fos (Rno)
- ugt1b4 (UDP glucuronosyltransferase 1 family, polypeptide B4): implicated via orthology, IEA based on Ugt1a1 (Rno)
- esr1 (estrogen receptor 1): implicated via orthology, IEA based on Esr1 (Rno)
- ugt1a5 (UDP glucuronosyltransferase 1 family, polypeptide A5): implicated via orthology, IEA based on Ugt1a1 (Rno)
- ugt1a4 (UDP glucuronosyltransferase 1 family, polypeptide A4): implicated via orthology, IEA based on Ugt1a1 (Rno)
- ugt1b7 (UDP glucuronosyltransferase 1 family, polypeptide B7): implicated via orthology, IEA based on Ugt1a1 (Rno)
- lzts2b (leucine zipper, putative tumor suppressor 2b): implicated via orthology, IEA based on Lzts2 (Mmu)
- esr2a (estrogen receptor 2a): implicated via orthology, IEA based on Esr2 (Rno)
- esr2b (estrogen receptor 2b): implicated via orthology, IEA based on Esr2 (Rno)
- col4a4 (collagen, type IV, alpha 4): implicated via orthology, IEA based on COL4A4 (Hsa)
- c3a.6 (complement C3a, tandem duplicate 6): marker via orthology, IEA based on C3 (Hsa)
- ugt1b5 (UDP glucuronosyltransferase 1 family, polypeptide B5): implicated via orthology, IEA based on Ugt1a1 (Rno)
- ugt1b1 (UDP glucuronosyltransferase 1 family, polypeptide B1): implicated via orthology, IEA based on Ugt1a1 (Rno)
- avp (arginine vasopressin): implicated via orthology, IEA based on Avp (Rno)
- gfap (glial fibrillary acidic protein): implicated via orthology, IEA based on Gfap (Rno)
